Endothelial Progenitors (id:182)
Homo sapiens, Enrichr library HuBMAP ASCT plus B augmented w RNAseq Coexpression

Set type: marker genes of a cell type
Resource: https://hubmapconsortium.github.io/ccf-asct-reporter/

Genes (101):
FLT1, ENPP2, CXCL12, AQP1, RUNX1T1, FRZB, ITGA8, RASL12, TRIL, SCN4B, NDN, ZNF423, ADCYAP1R1, SEMA6D, ZNF521, LMOD1, CYYR1, COL1A2, VSTM4, CHRDL1, TCF4, MXRA5, BCL6B, RAMP3, ADGRL4,
DCHS1, SMOC2, NYNRIN, SFRP2, GPIHBP1, RAMP2, C1QTNF5, DCN, GJA4, PLVAP, CCDC3, PCDH17, SLC6A1, KALRN, ISLR, FAM107A, ABCA8, FXYD6, JAM2, AEBP1, FGD5, CLEC14A, SERPING1, SORBS1, IGFBP5,
TMEM132C, PDZRN4, RCAN2, ARHGEF15, ADGRF5, PLPPR4, PTPRD, SHISA6, THY1, EDNRB, KDR, LDB2, TEK, IQSEC3, COL14A1, RNASE1, NTRK2, DAAM2, ACKR1, TCEAL7, LYVE1, PLP1, SPARCL1, ATP1A2, ADGRB3,
BGN, PREX2, RGS5, FHL5, PDGFRA, CD34, LGI4, ITGA9, SHROOM4, KIT, HEPH, VWF, NDRG2, EFS, APCDD1, APLNR, CDH5, CADM3, FREM1, RGS7BP, CACNA1C, IGSF21, FAM162B, CNTFR, ITIH5,
WSCD2
